CGN (Homo sapiens): relations recorded in curated interaction databases

CGN interacts with ACTA2 (IntAct/BioGRID) [PMID 28514442, 33961781]; ACTB (IntAct/BioGRID) [PMID 26496610]; AFDN (BioGRID) [PMID 34079125]; AGAP1 (IntAct/BioGRID) [PMID 27173435]; AHCY (IntAct) [PMID 28877994]; AMOT (BioGRID) [PMID 34079125]; ANLN (BioGRID) [PMID 31586073]; AR (BioGRID) [PMID 32814769]; ARHGEF11 (IntAct/BioGRID) [PMID 32203420]; ARHGEF2 (BIND) [PMID 15866167]; CALD1 (BioGRID) [PMID 35271311]; CAMSAP2 (IntAct/BioGRID) [PMID 27173435]; CAPZA2 (IntAct/BioGRID) [PMID 26496610]; CBY1 (IntAct/BioGRID) [PMID 27173435]; CCDC102B (IntAct/BioGRID) [PMID 28514442]; CCDC8 (BioGRID) [PMID 24711643]; CDC25B (IntAct/BioGRID) [PMID 27173435]; CDC25C (IntAct/BioGRID) [PMID 27173435]; CDC42 (BioGRID) [PMID 31478661]; CDH1 (BioGRID) [PMID 25468996]; CDK16 (IntAct/BioGRID) [PMID 27173435]; CDKL2 (IntAct/BioGRID) [PMID 32707033]; CEP135 (BioGRID) [PMID 34079125]; CFTR (IntAct) [PMID 36012204]; CRTC2 (IntAct/BioGRID) [PMID 27173435].
CGN interacts with CRTC3 (IntAct/BioGRID) [PMID 27173435]; CSNK1A1 (IntAct/BioGRID) [PMID 27173435]; CTNNA1 (BioGRID) [PMID 34079125]; CTTN (IntAct) [PMID 28877994]; CWC25 (IntAct/BioGRID) [PMID 27173435]; DAB2IP (IntAct/BioGRID) [PMID 28514442, 33961781]; DBN1 (IntAct/BioGRID) [PMID 26496610]; DCLK1 (IntAct/BioGRID) [PMID 27173435]; DCP1B (IntAct/BioGRID) [PMID 27173435]; DENND1A (IntAct/BioGRID) [PMID 27173435]; DENND4A (IntAct/BioGRID) [PMID 27173435]; DENND4C (IntAct/BioGRID) [PMID 27173435]; DLST (IntAct/BioGRID) [PMID 29128334]; EIF4E2 (IntAct/BioGRID) [PMID 27173435]; ERLEC1 (BioGRID) [PMID 33961781]; ESR2 (IntAct) [PMID 21182203]; EYA2 (IntAct/BioGRID) [PMID 27880917]; FBXL13 (BioGRID) [PMID 29348145]; FGD6 (IntAct/BioGRID) [PMID 27173435]; GAB2 (IntAct/BioGRID) [PMID 27173435]; GIGYF1 (IntAct/BioGRID) [PMID 27173435]; GIGYF2 (IntAct/BioGRID) [PMID 27173435]; HDAC4 (IntAct/BioGRID) [PMID 27173435]; HDAC5 (IntAct/BioGRID) [PMID 27173435]; HDAC7 (IntAct/BioGRID) [PMID 27173435].
CGN interacts with HDLBP (BioGRID) [PMID 36244648]; HMGB1 (IntAct/BioGRID) [PMID 29721183]; HOOK3 (BioGRID) [PMID 28718761]; IL13 (BioGRID) [PMID 33961781]; INPP5E (IntAct/BioGRID) [PMID 27173435]; IQGAP1 (IntAct/BioGRID) [PMID 26496610]; KCTD3 (IntAct/BioGRID) [PMID 27173435]; KIF13B (IntAct/BioGRID) [PMID 27173435]; KIF14 (BioGRID) [PMID 31586073]; KIF1B (IntAct/BioGRID) [PMID 27173435]; KIF1C (IntAct/BioGRID) [PMID 27173435]; KIF20A (BioGRID) [PMID 31586073]; KRT27 (BioGRID) [PMID 33961781]; KSR1 (IntAct/BioGRID) [PMID 27173435]; L1TD1 (IntAct) [PMID 25702638]; LARP1 (IntAct/BioGRID) [PMID 27173435]; LATS1 (IntAct/BioGRID) [PMID 24255178, 34079125]; LATS2 (BioGRID) [PMID 24255178]; LIMA1 (IntAct/BioGRID) [PMID 27173435]; LNX1 (BioGRID) [PMID 22889411]; LPIN3 (IntAct/BioGRID) [PMID 27173435]; LRFN1 (IntAct/BioGRID) [PMID 27173435]; LZTS2 (BioGRID) [PMID 29395067]; MAGI1 (IntAct/BioGRID) [PMID 27173435]; MAP3K21 (IntAct/BioGRID) [PMID 27173435].
CGN interacts with MAPKAP1 (IntAct/BioGRID) [PMID 27173435]; MAPT (IntAct) [PMID 35063084]; MAST3 (IntAct/BioGRID) [PMID 27173435]; MELK (IntAct/BioGRID) [PMID 27173435]; MICALL1 (IntAct/BioGRID) [PMID 27173435]; MOB3C (BioGRID) [PMID 37536630]; MTFR1L (IntAct/BioGRID) [PMID 27173435]; MTMR10 (BioGRID) [PMID 33961781]; MYC (BioGRID) [PMID 35013218]; MYH11 (IntAct/BioGRID) [PMID 26496610]; MYO18A (IntAct/BioGRID) [PMID 26496610]; MYO5C (IntAct/BioGRID) [PMID 26496610]; NADK (IntAct/BioGRID) [PMID 27173435]; NAPA (IntAct) [PMID 28877994]; NAPG (IntAct) [PMID 28877994]; NAV1 (IntAct/BioGRID) [PMID 27173435]; NF1 (IntAct/BioGRID) [PMID 27173435]; NPRL2 (BioGRID) [PMID 27684187]; OBSL1 (BioGRID) [PMID 24711643]; OCLN (BioGRID) [PMID 34079125]; OSBPL6 (IntAct/BioGRID) [PMID 27173435]; PANK2 (IntAct/BioGRID) [PMID 27173435]; PHGDH (IntAct) [PMID 28877994]; PHLDB2 (IntAct/BioGRID) [PMID 27173435]; PIK3CA (IntAct) [PMID 34591642].
CGN interacts with PINK1 (BioGRID) [PMID 31300519]; PLEKHA7 (IntAct/BioGRID) [PMID 27173435, 28877994]; PLK4 (BioGRID) [PMID 27872092]; PPM1H (IntAct/BioGRID) [PMID 27173435]; PPP1R13B (BioGRID) [PMID 32296183]; PPP1R9A (IntAct/BioGRID) [PMID 28514442, 33961781]; PTPN13 (IntAct/BioGRID) [PMID 27173435]; PTPN14 (IntAct/BioGRID) [PMID 27173435]; RAB11FIP2 (IntAct/BioGRID) [PMID 27173435]; RAF1 (BioGRID) [PMID 36244648]; RALGPS2 (IntAct/BioGRID) [PMID 27173435]; RASAL2 (IntAct/BioGRID) [PMID 27173435]; RIGI (BioGRID) [PMID 32513696]; RPN1 (IntAct) [PMID 28877994]; RPRD1B (IntAct) [PMID 28877994]; RPSA (IntAct) [PMID 28877994]; RPTOR (IntAct/BioGRID) [PMID 27173435]; RRBP1 (IntAct) [PMID 28877994]; RSPRY1 (IntAct) [PMID 28877994]; RTKN (IntAct/BioGRID) [PMID 27173435]; SAFB (IntAct) [PMID 28877994]; SASS6 (BioGRID) [PMID 34079125]; SDC4 (IntAct) [PMID 28877994]; SEC13 (IntAct) [PMID 28877994]; SEC23A (IntAct) [PMID 28877994].
CGN interacts with SEC23B (IntAct) [PMID 28877994]; SEC24C (IntAct) [PMID 28877994]; SEH1L (IntAct) [PMID 28877994]; SEMA7A (IntAct) [PMID 28877994]; SEPHS1 (IntAct) [PMID 28877994]; SEPTIN2 (IntAct) [PMID 28877994]; SEPTIN7 (IntAct) [PMID 28877994]; SERPINH1 (IntAct) [PMID 28877994]; SET (IntAct) [PMID 28877994]; SETD1A (IntAct) [PMID 28877994]; SF1 (IntAct) [PMID 28877994]; SF3A3 (BioGRID) [PMID 35831314]; SFN (IntAct/BioGRID) [PMID 15778465, 36931259]; SFPQ (IntAct) [PMID 28877994]; SGF29 (IntAct) [PMID 28877994]; SGTA (IntAct) [PMID 28877994]; SH3GL1 (IntAct) [PMID 28877994]; SH3KBP1 (IntAct) [PMID 28877994]; SH3PXD2A (IntAct/BioGRID) [PMID 27173435]; SH3RF3 (IntAct/BioGRID) [PMID 27173435]; SHKBP1 (IntAct) [PMID 28877994]; SIPA1L1 (IntAct/BioGRID) [PMID 27173435]; SIPA1L3 (IntAct) [PMID 28877994]; SIRT7 (BioGRID) [PMID 22586326]; SLBP (IntAct) [PMID 28877994].
CGN interacts with SLC39A3 (BioGRID) [PMID 33961781]; SMN1 (IntAct) [PMID 28877994]; SMN2 (IntAct) [PMID 28877994]; SMTN (IntAct) [PMID 28877994]; SNRNP70 (IntAct) [PMID 28877994]; SNW1 (IntAct) [PMID 28877994]; SNX9 (IntAct) [PMID 28877994]; SORBS1 (IntAct) [PMID 28877994]; SORBS2 (IntAct) [PMID 28877994]; SPINT1 (IntAct) [PMID 28877994]; SPTAN1 (IntAct) [PMID 28877994]; SPTBN1 (IntAct) [PMID 28877994]; SQSTM1 (IntAct) [PMID 28877994]; SRC (IntAct) [PMID 28877994]; SRGAP2 (IntAct/BioGRID) [PMID 27173435]; SRP14 (BioGRID) [PMID 35831314]; SRRM2 (IntAct) [PMID 28877994]; SRRT (IntAct) [PMID 28877994]; SRSF12 (IntAct/BioGRID) [PMID 27173435]; SSR1 (IntAct) [PMID 28877994]; STARD13 (IntAct/BioGRID) [PMID 27173435]; STIL (BioGRID) [PMID 34079125]; STOML2 (IntAct) [PMID 28877994]; STON2 (IntAct) [PMID 28877994]; SYDE1 (IntAct/BioGRID) [PMID 27173435].
CGN interacts with SYNPO (IntAct/BioGRID) [PMID 26496610]; TANC2 (IntAct/BioGRID) [PMID 27173435]; TBC1D1 (IntAct/BioGRID) [PMID 27173435]; TESK2 (IntAct/BioGRID) [PMID 27173435]; TIAM1 (IntAct/BioGRID) [PMID 27173435]; TJP1 (BIND/IntAct/BioGRID) [PMID 10613913, 11042084, 12023291, 28514442, 33961781, 34079125]; TJP2 (BioGRID) [PMID 11042084, 34079125]; TMEM147 (BioGRID) [PMID 33961781]; TP53BP2 (BioGRID) [PMID 32296183]; TRIM25 (BioGRID) [PMID 29117863]; TRIM67 (BioGRID) [PMID 36215168]; USP14 (BioGRID) [PMID 30425250]; WEE1 (IntAct/BioGRID) [PMID 27173435]; YWHAB (IntAct/BioGRID) [PMID 17353931, 28514442, 33961781, 36931259]; YWHAE (IntAct/BioGRID) [PMID 17979178, 28514442, 33961781, 35271311, 36931259]; YWHAG (IntAct/BioGRID) [PMID 15324660, 17353931, 28514442, 33961781, 36931259]; YWHAH (IntAct/BioGRID) [PMID 17979178, 28514442, 33961781, 36931259]; YWHAQ (IntAct/BioGRID) [PMID 28514442, 33961781, 36931259]; YWHAZ (IntAct/BioGRID) [PMID 15161933, 28514442, 33961781, 35271311, 36931259]; ZBTB21 (IntAct/BioGRID) [PMID 27173435]; ZDHHC5 (IntAct) [PMID 31402609]; ZNF638 (IntAct/BioGRID) [PMID 27173435].